Organism: Gallus gallus
Source: Gene Ontology annotations
Aspect: biological process
Evidence codes: IBA biological aspect of ancestor; IEA electronic annotation; ISS sequence or structural similarity

Genes annotated directly (5):
- UHMK1 (U2AF homology motif kinase 1): involved in, IBA; IEA
- BOLL (boule homolog, RNA binding protein): involved in, IBA; IEA
- KHDRBS1 (KH RNA binding domain containing, signal transduction associated 1): involved in, IEA; ISS
- DAZL (deleted in azoospermia like): involved in, IBA; IEA
- HABP4 (hyaluronan binding protein 4): involved in, IBA; IEA; ISS

Genes annotated directly: involved in, IEA (12):
- DHX29 (DExH-box helicase 29)
- EIF2B1 (eukaryotic translation initiation factor 2B subunit alpha)
- EIF2B2 (eukaryotic translation initiation factor 2B subunit beta)
- EIF2B3 (eukaryotic translation initiation factor 2B subunit gamma)
- EIF2B4 (eukaryotic translation initiation factor 2B subunit delta)
- EIF2B5 (eukaryotic translation initiation factor 2B subunit epsilon)
- LARP1 (La ribonucleoprotein domain family member 1)
- MTOR (mechanistic target of rapamycin)
- PRRC2B (proline rich coiled-coil 2B)
- RPS6KB1 (ribosomal protein S6 kinase B1)
- RPS6KB2 (ribosomal protein S6 kinase B2)
- YTHDF3 (YTH N6-methyladenosine RNA binding protein 3)

Further genes annotated to more specific terms (6):
LOC101750560, METTL3, PKP1, SH3BGRL, DNAJC3, YTHDF2

GO term: positive regulation of translational initiation
Any process that activates or increases the frequency, rate or extent of translational initiation.
Identifier: GO:0045948
Synonyms: up regulation of translational initiation; up-regulation of translational initiation; upregulation of translational initiation
Parent terms: is a regulation of translational initiation; is a positive regulation of translation
Regulates: positively regulates translational initiation
Child terms with annotated genes: positive regulation of translational initiation in response to stress (1); positive regulation of cytoplasmic translational initiation (5)
